TCF3 (transcription factor 3) (part 1 of 7)
Homo sapiens, UniBind robust binding sites

Method: ChIP-seq peaks with a well-placed motif match, within 1000 bases of a transcription start site; from most of the collection's experiments

Genes with a site, most supported first (18824):
MAP1LC3B2, C15orf62, LITAF, MIR4724, MAPRE2, ADORA2A, LINC01215, FKBP5, REPIN1, ENSG00000202360, CEP104, DFFB, ACOT7, AL031848.2, PGD, MTHFR, KLHDC7A, CLIC4, HMGN2, FAM76A, AL020997.5, PUM1, THRAP3, CDKN2C, NDC1,
SLC35D1, LRRC8D, SLC35A3, AC118553.1, ENSG00000283761, CLCC1, DCLRE1B, AP4B1, CGN, TDRKH, TDRKH-AS1, ENSG00000289935, DENND4B, KCNN3, PBXIP1, F11R, USP6NL, DHTKD1, DCLRE1C, DNAJC1, APBB1IP, RAB18, MAP3K8, ENSG00000289874, ZNF25,
ZNF25-DT, HNRNPF, ADK, AP3M1, ANXA11, WAPL, HHEX, POLL, DPCD, CNNM2, LOC107984265, GSTO2, GPAM, TALDO1, AMPD3, EIF4G2, LOC101928053, FADS1, FADS2, TRPT1, NUDT22, ARL2, ARL2-SNX15, SIPA1, AP001885.2,
ALDH3B1, C11orf24, LOC105369363, FADD, PICALM, USP2-AS1, FBXL14, BORCS5, LOH12CR2, TM7SF3, CAPRIN2, LINC00941, AC010198.1, YARS2, AC087588.3, SLC38A1, RACGAP1, GALNT6, AC025259.1, ENSG00000287908, MDM2, MVK, MMAB, BICDL1, KDM2B,
TMED2, ENSG00000247373, ATP6V0A2, ENSG00000279283, PGAM5, MED4, PHF11, ENSG00000233672, RNASEH2B, CDC16, UPF3A, PIP4P1, PNP, TRAV14DV4, ENSG00000259003, ENSG00000259054, LRP10, PPP2R3C, PRORP, ENSG00000258790, ENSG00000289531, DDHD1, DDHD1-DT, KTN1, KTN1-AS1,
PPM1A, EXD2, TTC9, TTC9-DT, AL137779.1, PLD4, SLC12A6, ENSG00000251161, GNB5, VPS13C, ENSG00000259251, USP3, MAP2K1, AAGAB, IQCH, CLN6, ENSG00000260007, PKM, PPCDC, MAN2C1, ENSG00000260274, SNUPN, ENSG00000260235, MRPS11, MRPL46,
ISG20, POLG, POLG-DT, HDDC3, TARS3, BAIAP3, MAPK8IP3, ENSG00000289281, NAA60, ENSG00000263212, TFAP4, MGRN1, CARHSP1, CARHSP1-DT, ERI2, IL21R, ORAI3, GPT2, HERPUD1, CFAP20, ENSG00000260927, TRADD, DPEP2, RNU6-1262P, WWP2,
AARS1, DDX19B, GAN, ENSG00000289067, AC099524.1, ENSG00000289733, GSE1, KLHDC4, GALNS, TRAPPC2L, CBFA2T3, ENSG00000288929, ENSG00000288748, AKAP10, MAP2K3, TLCD1, AC010761.6, SSH2, AC100793.2, PTGES3L-AARSD1, RUNDC1, PTGES3L, MIR142HG, SUPT4H1, TRIM37,
LOC124904039, ICAM2, AC064805.1, GRB2, JMJD6, METTL23, LOC112268198, P4HB, AC145207.7, CYBC1, PRELID3A, LDLRAD4, AC011731.1, NARS1, ZNF407, ZNF407-AS1, TXNL4A, ARHGEF18, ENSG00000267986, TYK2, KEAP1, ENSG00000267174, PRDX2, THSD8, NDUFB7,
WIZ, NR2F6, MRPL34, NIBAN3, REX1BD, ZNF101, NUDT19, ENSG00000267475, SPINT2, RINL, DLL3, LIG1, ZSWIM9, AC010325.2, PPP6R1, ENSG00000236008, ADAM17, ENSG00000271855, ODC1, ENSG00000257135, LDAH, KHK, TRMT61B, RASGRP3, DHX57,
MORN2, FOXN2, LOC105374593, AC012368.1, EIF2AK3, TMEM87B, AC093675.1, DBI, C2orf76, SFT2D3, PHOSPHO2, CFAP210, ENSG00000213160, NFE2L2, AC079305.1, AC005540.1, STK17B, HSPD1, CFLAR, NSFL1C, RASSF2, NOL4L, E2F1, ZNF341, LOC124904890,
PIGU, RBL1, AL136172.1, PEDS1-UBE2V1, PEDS1, CFAP298, CFAP298-TCP10L, UMODL1-AS1, ITGB2, ADA2, TUBA8, COMT, CRKL, YDJC, ENSG00000227710, IGLV11-55, LIMK2, PISD, RAC2, ZC3H7B, TEF, SNU13, C22orf46P, AL008718.2, CR559946.1,
TATDN2, ENSG00000289763, ANKRD28, TGFBR2, SETD2, ENSG00000227398, PTPN23, PTPN23-DT, CDC25A, DALRD3, NDUFAF3, TLR9, EOGT, ENSG00000244513, PDCD10, SERPINI1, GOLIM4, AC069243.1, MCCC1, MCF2L2, KLHL6, ALG3, EEF1AKMT4, EEF1AKMT4-ECE2, TNK2,
DLG1, RUBCN, NELFA, SH3BP2, SH3TC1, ACOX3, TRMT44, N4BP2, APBB2, UBA6, UBA6-DT, HNRNPD, ENSG00000272677, PLAC8, CYP2U1-AS1, JADE1, ELF2, USP38, USP38-DT, TMEM184C, ENSG00000251298, FBXW7, MIR4453HG, MIR4453, AC008875.3,
MSH3, DHFR, LNPEP, AC009126.1, DMXL1, ENSG00000249494, CDC42SE2, LINC02863, AFF4, HNRNPA0, NR3C1, LINC01484, NSG2, MGAT1, WRNIP1, TMEM14B, TMEM14B-DT, ENSG00000272162, KDM1B, LINC02980, TREML2, TFEB, TBCC, LRRC1, LRRC1-DT,
BEND6, ZNF451, ENSG00000284999, PRDM1, LOC124901449, IGF2R, RPS6KA2, GPR146, TMEM184A, COXFA4, AC007029.1, CDCA7L, LSM5, TMEM248, DMTF1, DMTF1-AS1, CCZ1P1, ENSG00000228393, SYPL1, CYREN, PARP12, NCAPG2, CHMP7, EXTL3, THAP1,
ENSG00000286837, RNU6ATAC32P, NSMAF, TRAM1, LACTB2-AS1, CDH17, ENSG00000289653, AZIN1, ENSG00000253320, TRAPPC9, ENSG00000272172, ZNF696, ADCK5, PSAT1, ZNF367, SEC61B, ALG2, DNAJC25, DNAJC25-GNG10, LRRC37A5P, RBM18, MRRF, STRBP, ARPC5L, ENSG00000289285,
SLC25A25, PTGES2, UBE2V1P4, TMEM141, ENSG00000272896, MTMR1, ARHGAP4, LINC01342, NADK, KCNAB2, ICMT-DT, ICMT, HES2, NOL9, TAS1R1, KLHL21, MAD2L2, CLCN6, PRDM2, MFAP2, FUCA1, PDIK1L, SYTL1, TAF12, AL360012.1,
RNU11, EPB41, DLGAP3, ZMYM4, TFAP2E-AS1, CLSPN, AKIRIN1, MACF1, LINC02811, SMAP2, ATP6V0CP4, ELOVL1, DMAP1, PLK3, AKR1A1, FAF1, ENSG00000290102, TTC39A, BTF3L4, TUT4, ENSG00000230138, ATG4C, ITGB3BP, EFCAB7, MIER1,
SERBP1, ZZZ3, USP33, SPATA1, GNG5, SSX2IP, SH3GLB1, CLCA4-AS1, ENSG00000272931, GFI1, EVI5, BCAR3, MIR760, AL049796.1, GCLM, AGL, SLC25A24, ENSG00000280186, CYB561D1, INKA2, PPM1J, ENSG00000261595, NUDT17, CHD1L, VPS45,
ENSG00000285184, RN7SL473P, ANXA9, VPS72, PMVK, AL451085.1, THBS3, ENSG00000289593, PRCC, NTRK1, IFI16, ENSG00000279430, TAGLN2, PPOX, ENSG00000290115, NDUFS2, NUF2, RGS5, LOC127814295, CD247, AL359962.3, STX6, RGS16, LAMC1, TSEN15,
RGS2, RO60, UCHL5, DENND1B, PHLDA3, CSRP1, CSRP1-AS1, PTPN7, ENSG00000285417, NEK2, NEK2-DT, LINC02608, PPP2R5A, RRP15, TLR5, LOC124904522, WDR26, SRP9, PYCR2, ENSG00000255835, SDE2, ENSG00000289341, PSEN2, COQ8A, ZNF678,
RNF187, ENSG00000279306, CCSAP, URB2, TAF5L, TTC13, ARV1, PCNX2, ENSG00000251508, RBM34, ENSG00000289114, ZBTB18, ENSG00000227953, ENSG00000226191, ENSG00000289367, PITRM1, ASB13, TASOR2, IL15RA, LOC105376387, LINC02642, TAF3, USP6NL-AS1, PRPF18, ACBD7,
ARHGAP21, ACBD5, ZNF438, EPC1, EPC1-AS1, ENSG00000233825, CSGALNACT2, CSGALNACT2-DT, ENSG00000289636, ARHGAP22, WDFY4, IPMK, CCDC6, JMJD1C, REEP3, AC022387.2, RUFY2, VSIR, MIR7152, PSAP, KAT6B, VDAC2, ZCCHC24, TSPAN14, WAPL-DT,
STAMBPL1, IFIT2, PCGF5, EXOC6, ENTPD1-AS1, PIK3AP1, MMS19, UBTD1, MARVELD1, SLF2, AL138762.1, LZTS2, KAZALD1, KAZALD1-DT, FBXW4, TRIM8, ENSG00000272933, SFXN4, PTPRE, PIDD1, TSPAN4, TAF10, ENSG00000289518, LINC02709, SAAL1,
ENSG00000255254, SVIP, AC006299.1, LMO2, CAPRIN1, LOC101929918, CKAP5, LRP4-AS1, NR1H3, ACP2, SPI1, MIR4487, KBTBD4, NDUFS3, LPXN, FAM111A, VPS37C, FADS3, MARK2, MACROD1, CCDC88B, LOC102723878, VPS51, ENSG00000289883, AP000769.6,
MALAT1, ENSG00000290026, CCDC85B, RIN1, SPTBN2, TOP6BL, LRFN4, ACY3, TCIRG1, FCHSD2, RELT, AP001972.4, TSKU, TSKU-AS1, USP35, KCTD21, NARS2, FAM76B, CEP57, TMEM123, BUD13, BUD13-DT, PAFAH1B2, ENSG00000254678, FXYD2,
USP2, SC5D, ENSG00000289391, RPUSD4, SIRAL1, CCDC77, NINJ2, TIGAR, TAPBPL, CD27-AS1, VAMP1, COPS7A, AC125494.3, ENSG00000288814, PTPN6, C1RL, C1RL-AS1, PEX5, AICDA, LOC374443, CMAS, PPFIBP1, KLHL42, MANSC4, IPO8,
AC012673.1, SCAF11, ENSG00000289046, SLC38A2, SLC38A2-AS1, CACNB3, ARF3, ENSG00000272822, TUBA1B, ENSG00000258017, SLC4A8, ATG101, CSAD, ZNF740, AAAS, TARBP2, AC023509.3, CBX5, COPZ1, CD63, STAT2, PTGES3, NXPH4, SLC16A7, KICS2,
ENSG00000243024, RASSF3, ENSG00000251301, RAB3IP, RAB3IP-DT, BBS10, LINC02391, TMPO, TMPO-AS1, ENSG00000257489, GOLGA2P5, ACTR6, ARL1, GLT8D2, CHST11, ENSG00000289557, SELPLG, CORO1C, ALKBH2, GIT2, ATP2A2, ENSG00000289311, PPP1CC, PHETA1, SH2B3,
RASAL1, PRKAB1, PRKAB1-AS1, SPPL3, P2RX7, TIALD, LRRC43, ZCCHC8, AC127002.2, ABCB9, OGFOD2, ENSG00000256028, KMT5A, SNRNP35, BRI3BP, AC148477.4, ZNF26, MTIF3, ENSG00000289827, LNX2, ENSG00000186184, HSPH1, PROSER1, NHLRC3, WBP4,
ENSG00000230731, SUCLA2, NUDT15, CAB39L, SETDB2, ARL11, DLEU2, TBC1D4, SLAIN1, MIR3665, MIR17HG, STK24, UBAC2, UBAC2-AS1, TM9SF2, ENSG00000203441, TMTC4, ENSG00000289594, BCL2L2, PPP1R3E, EMC9, RABGGTA, AL096870.6, AL096870.8, LTB4R,
BAZ1A, PSMA6, MIA2, MIA2-AS1, KLHL28, TOGARAM1, LRR1, RPS29, RPL36AL, MGAT2, ENSG00000214900, GCH1, ACTR10, ZBTB25, ZBTB1, FUT8, ENSG00000276116, ENSG00000259115, PSEN1, IRF2BPL, CALM1, CCDC88C, AL356017.1, SYNE3-AS1, MIR4710,
BRF1, PACS2, TEDC1, LOC105370777, INO80, ELL3, SERF2, SPG11, SECISBP2L, ENSG00000259577, CCPG1, PIERCE2, MNS1, MINDY2, CLPX, C15orf61, IQCH-AS1, FEM1B, ENSG00000260657, CORO2B, ADPGK, ADPGK-AS1, PRMT2IP, SCAPER, PEAK1,
HMG20A, ENSG00000291159, PDE8A, ANPEP, IDH2, UNC45A, PIGQ, NHLRC4, ANTKMT, JPT2, MRPS34, EME2, TEDC2-AS1, ATP6V0C, ENSG00000259784, MMP25, ZNF200, USP7-AS1, RSL1D1, ENSG00000263307, REXO5, ABCA15P, UQCRC2, AC092119.2, PALB2,
SH2B1, ENSG00000238045, PAGR1, HIRIP3, INO80E, TBC1D10B, ZNF48, SEPTIN1, PRR14, SETD1A, AC135048.3, VKORC1, ENSG00000255439, CHD9, AKTIP, CCDC102A, USB1, ZNF319, CARMIL2, CENPT, SLC12A4, MIR6773, FCSK, CMTR2, LOC102723786,
IST1, MBTPS1, LINC02139, IRF8, MAP1LC3B, ENSG00000260498, AC126696.1, IL17C, ANKRD11, DPEP1, CDK10, LINC02166, DBNDD1, MYO1C, AC090617.1, ATP2A3, SCIMP, DNAH2, NAA38, CTC1, LINC02090, EPN2-AS1, MFAP4, ALDH3A2, Y_RNA,
SPECC1, LINC03146, AC010761.2, ENSG00000264031, TP53I13, ENSG00000290082, AC104564.4, EFCAB5, C17orf75, PSMD11, ENSG00000266101, PSMD3, ENSG00000278954, P3H4, STAT5A, NAGLU, ENSG00000266929, PSMC3IP, AC067852.5, ACBD4, OSBPL7, ACSF2, TOB1, TOB1-AS1, NME2,
DGKE, MRPS23, CUEDC1, VEZF1, ENSG00000280233, AC015813.1, MTMR4, ENSG00000289147, CLTC, AC091271.1, USP32, MED13, ENSG00000289293, STRADA, CD79B, AMZ2P1, AMZ2, ARSG, WIPI1, VCF1, MTNAP1, TTYH2, MGC16275, RAB37, NT5C,
SLC25A19, MIR3678, LLGL2, AC087289.5, FBF1, PRPSAP1, SPHK1, ST6GALNAC2, MFSD11, SRSF2, MGAT5B, SEC14L1, SEPTIN9, ENSG00000279886, LINC01993, EIF4A3, LOC124904076, AC027601.4, SLC38A10, FAAP100, NPLOC4, MCRIP1, MAFG, LINC01970, AC132872.1,
USP14, TGIF1, ANKRD12, AP005482.2, AP005131.2, ROCK1, RNF125, ENSG00000263917, RNF138, ENSG00000265008, ENSG00000267583, DYM-AS1, C18orf32, AC100778.3, MIR1539, MBD1, TXNL1, WDR7, CNDP2, FSTL3, ARHGAP45, CIRBP, PCSK4, MOB3A, IZUMO4,
SGTA, CACTIN, PIAS4, ZNF557, MBD3L3, MARCHF2, ENSG00000266950, ICAM1, ATG4D, KRI1, YIPF2, TIMM29, ZNF491, AC008543.5, ZNF20, ZNF44, ZNF443, ENSG00000268870, BRME1, CC2D1A, ADGRE5, PKN1, TPM4, ENSG00000279198, HSH2D,
ENSG00000279748, AC008764.7, TMEM38A, F2RL3, RPL18A, IL12RB1, IFI30, AC005759.1, CIST1, PDE4C, ELL, KXD1, SUGP1, MAU2, URI1, GRAMD1A, ENSG00000269303, NFKBID, HCST, PPP1R14A, MAP4K1, SUPT5H, NUMBL, RAB4B, ENSG00000171570,
RPS19, CD79A, POU2F2, ENSG00000254887, PLAUR, MIR4531, ERCC1, EML2, MIR3190, MIR3191, CA11, FUZ, IL4I1, ATF5, NUP62, ENSG00000289950, AC020922.4, ENSG00000252211, UBE2M, ENSG00000267858, RPL23AP79, RRM2, SDC1, DNMT3A, OST4,
NRBP1, YPEL5, ENSG00000119812, MTA3, MSH2, PSME4, ACYP2, CCDC88A, VRK2, AC068193.1, PUS10, PEX13, SANBR, EHBP1, AFTPH, ENSG00000260101, LINC02245, LINC02576, CEP68, ARHGAP25, PCYOX1, NAGK, AC007881.3, SFXN5, RTKN,
TTC31, CCDC142, VAMP8, ST3GAL5, EIF2AK3-DT, AC021188.1, ARID5A, MGAT4A, TSGA10, AC079447.1, C2orf15, TXNDC9, EIF5B, RNF149, MIR5696, ANAPC1, ZC3H6, CKAP2L, ARHGAP15, STAM2, AC079790.2, GCA, GORASP2, ITGA6, OLA1,
ATP5MC3, MTX2, AC074286.1, ZC3H15, NAB1, AC006460.2, CLK1, STRADB, TRAK2, TMEM237, AC007279.2, METTL21A, CCNYL1, TUBA4A, DNAJB2, PTMA, ANKMY1, DUSP28, ING5, TRIB3, FAM110A, NOP56, MIR1292, CPXM1, CDC25B,
PRNP, CDS2, PYGB, ABHD12, GINS1, ZNF337, ENSG00000289875, BCL2L1, DNMT3B, AHCY, AL035420.1, AL035420.3, TGIF2, TGIF2-RAB5IF, SAMHD1, PPP1R16B, STK4, TP53RK, ENSG00000271784, AL354813.1, RNF114, PTPN1, PARD6B, BCAS4, ADNP-AS1,
NFATC2, ZBP1, LAMA5, AL357033.3, YTHDF1, ARFRP1, ZGPAT, ENSG00000273154, ENSG00000268858, MIS18A, IFNAR2, IFNAR2-IL10RB, GART, HLCS, VPS26C, AP001412.1, UMODL1, PDE9A, HSF2BP, RRP1B, CFAP410, AP001062.2, TRPM2, PTTG1IP, BID,
MIR648, MRPL40, MED15, ENSG00000284630, PPM1F, ENSG00000224086, IGLV4-69, IGLV6-57, VPREB1, IGLV1-47, IGLJ5, IGLL1, HPS4, TTC28-AS1, Z93930.2, TBC1D10A, PATZ1, ENSG00000230866, APOL2, MYH9, AL022313.2, TNRC6B, ENSG00000272834, MRTFA, L3MBTL2,
CYB5R3, BIK, TSPO, KIAA0930, PIM3, TRABD, ENSG00000251322, LOC124906209, OGG1, IQSEC1, RBSN, ENSG00000289750, KAT2B, H3P11, GPD1L, CMTM7, CLASP2, LRRFIP2, ENSG00000290046, SLC25A38, AC104850.2, NBEAL2, KIF9, KLHL18, SMARCC1,
USP4, DAG1, RNF123, RBM6, PPP2R5CP, GNL3, GLT8D1, SPCS1, PRKCD, ATXN7, SCAANT1, SLC25A26, GBE1, CGGBP1, ZNF654, LOC128031834, CD47, PLCXD2, USF3, ZDHHC23, AC128687.2, TMEM39A, GSK3B, GSK3B-DT, EAF2,
IQCB1, WDR5B, WDR5B-DT, PARP15, PLXNA1, TPRA1, ACAD9, ACAD9-DT, GYG1, SIAH2, MBNL1, MBNL1-AS1, MISO1, TIPARP, LINC00886, CCNL1, ENSG00000260572, PLD1, ZMAT3, PARL, RPSAP31, ENSG00000283765, MAGEF1, LOC107986163, TRA2B,
LINC02028, ENSG00000289385, XXYLT1-AS1, LOC124909475, AC092933.2, DLG1-AS1, FYTTD1, FGFRL1, MRFAP1L2, LINC02482, TBC1D14, AC097382.3, RNA5SP152, PACRGL, ARAP2-AS1, ENSG00000205794, ATP8A1, ENSG00000260519, DANCR, LOC107986281, MIR4449, SNORA26, TMEM165, SRD5A3-AS1, EXOC1-AS1,
CRACD, CENPC, STAP1, GRSF1, SDAD1, SCARB2, FAM47E, CCNG2, SEC31A, ARHGAP24, PPM1K, PPM1K-DT, MTTP, TRMT10A, PPP3CA, PPP3CA-DT, UBE2D3, ENSG00000246560, CYP2U1, MCUB, SNHG8, SNORA24, ENSG00000288785, NDUFC1, NAA15,
ENSG00000145391, AC112236.2, PRMT9, FHIP1A-DT, CDKN2AIP, TRAPPC11, RWDD4, LINC02363, LOC124900931, OTULIN, OTULIN-DT, NADK2, PRKAA1, ENSG00000288911, OXCT1, ENSG00000248668, ANXA2R, ANXA2R-AS1, MRPS30, MRPS30-DT, MAP3K1, ENSG00000289152, GPBP1, PDE4D, PDE4D-AS1,
ADAMTS6, TNPO1, ENSG00000249085, IQGAP2, SCAMP1, SCAMP1-AS1, POLR3G, MBLAC2, CAST, PAM, SRP19, TNFAIP8, HSD17B4, SLC12A2, SLC12A2-DT, AFF4-DT, AC005355.1, ETF1, ENSG00000289155, MZB1, ENSG00000254363, HMHB1, LARS1, PCYOX1L, ENSG00000253618,
PWWP2A, CPEB4, CLTB, UIMC1, NSD1, MXD3, RGS14, DOK3, CLK4, MRNIP, MRNIP-DT, ENSG00000280161, ZFP62, AC008443.9, TRIM52, ENSG00000248275, DUSP22, ENSG00000287265, ENSG00000232999, LINC01011, PSMG4, CDYL, LY86, RIOK1, CAGE1,
FAM8A1, DEF6, BTBD9, CCND3, PTCRA, KLHDC3, MEA1, EXOSC8P1, HSP90AB1, AARS2, CD2AP, ENSG00000270761, MCM3, SLC17A5, PGM3, RWDD2A, PM20D2, PM20D2-AS1, MMS22L, MIR2113HG, SEC63, ENSG00000272476, SLC60A2, SLC60A2-DT, REV3L,
TRAF3IP2-AS1, MCM9, AL137009.1, NCOA7, AKAP7, TAB2, ZBTB2, EZR, RSPH3, TAGAP-AS1, SOD2, WTAP, PDCD2, LFNG, AC072054.1, AC006483.2, INTS15, RPA3, ANKMY2, BZW2, KLHL7, ENSG00000230658, SKAP2, ZNRF2, ELMO1,
TMED4, AC004938.2, OGDH, CCM2, KCTD7, ENSG00000284461, NSUN5, BUD23, DNAJC30, ABHD11, ENSG00000289059, ZP3, ELAPOR2, CDK14, AKAP9, CYP51A1, CYP51A1-AS1, CDK6, ENSG00000284707, TECPR1, ZSCAN25, TSC22D4, CUX1, IMMP2L, POT1,
ENSG00000224897, TSPAN33, EXOC4, AC083862.3, LUC7L2, ZNF212, PRKAG2, LMBR1, NEIL2, R3HCC1, BNIP3L, PTK2B, PNOC, AC021678.2, ERLIN2, LOC102723701, TACC1, VDAC3, CHRNA6, AC064807.3, LYN, AC022182.1, RRS1, RRS1-DT, SGK3,
STAU2, OSGIN2, INTS8, ENSG00000253666, ZNF706, ENSG00000253633, OXR1, ATAD2, TRIB1, CYRIB, ENSG00000253720, KHDRBS3, TSNARE1, THEM6, LNCOC1, AC108002.1, MINCR, PLEC, SPATC1, SLC52A2, VPS28, ERMP1, AL133410.2, LOC105376034, TOMM5,
ENSG00000256966, IDNK, SYK, FBP1, TBC1D2, AL359710.1, CT70, AL513122.2, STOM, LOC102723324, DAB2IP, ZBTB6, SCAI, SH2D3C, FPGS, PTGES2-DT, GOLGA2, SWI5, FAM78A, ENSG00000289000, PRRC2B, POMT1, SETX, RALGDS, SURF1,
SURF2, WDR5, LINC02846, ENSG00000273066, ENSG00000272679, LINC02908, FUT7, SAPCD2, MAN1B1-DT, MAN1B1, TOR4A, EXD3, NOXA1, HDAC6, PLP2, ZC4H2, ZC3H12B, MIR223HG, CHCHD2P1, MOSPD1, GAB3, AL645608.2, MIR429, AL390719.2, TNFRSF18,
TNFRSF4, ATAD3A, MORN1, RER1, MEGF6, LRRC47, ESPN, PLEKHG5, RERE, ENO1, ENO1-AS1, H6PD, PIK3CD, PIK3CD-AS1, UBIAD1, FBXO6, RNU5E-4P, TNFRSF1B, MIR7846, SPEN, SPEN-AS1, HSPB7, CPLANE2, FBXO42, BX284668.6,
ENSG00000290122, RNF186, OTUD3, SH2D5, AL663074.1, ECE1, USP48, LINC00339, ENSG00000289694, LOC107984928, SRSF10, ENSG00000232298, RCAN3, MTFR1L, AL020996.1, AUNIP, AL033528.2, SH3BGRL3, DHDDS, RPS6KA1, ENSG00000289452, ARID1A, ENSG00000290006, PIGV, SLC9A1,
PHACTR4, TRNAU1AP, YTHDF2, AC092265.1, AL137857.1, PEF1, ENSG00000235790, AC114488.3, AL354919.2, PTP4A2, LOC128031832, TMEM39B, AL445248.1, LCK, AL109945.1, AC114489.1, S100PBP, YARS1, RNF19B, NCDN, KIAA0319L, MIR6732, AIRIM, INPP5B, BMP8A,
MYCL, CAP1, COL9A2, SLFNL1-AS1, AC093151.8, FOXJ3, SVBP, ERMAP, ENSG00000288772, RNU5F-1, FOXD2, TTC39A-AS1, EPS15-AS1, OSBPL9, TXNDC12, SCP2, LRP8, ENSG00000225675, ENSG00000237352, DOCK7, DOCK7-DT, PGM1, LRRC40, SRSF11, LRRIQ3,
FPGT, FPGT-TNNI3K, BCL10, ENSG00000223653, DDAH1, LRRC8C, LRRC8C-DT, ENSG00000271949, ZNF326, ENSG00000228175, DIPK1A, ENSG00000289544, TMED5, CCDC18, DR1, ENSG00000223745, ALG14, SLC71A1, ENSG00000288826, CDC14A, PRMT6, VAV3-AS1, HENMT1, AL160171.1, TAF13,
CFAP276, SARS1, CELSR2, PSRC1, ATXN7L2, AMPD2, KCNC4, CEPT1, DRAM2, CIMAP3, TMIGD3, ADORA3, INKA2-AS1, TRIM33, CD101-AS1, TTF2, WARS2, WARS2-AS1, PHGDH, SEC22B, PIAS3, LIX1L-AS1, RBM8A, ENSG00000280778, ANP32E,
ADAMTSL4, MIR4257, ENSG00000203804, MCL1, LOC107985203, GOLPH3L, ARNT, MINDY1, CDC42SE1, MLLT11, ZNF687-AS1, ZNF687, LCE3A, S100A2, TPM3, ATP8B2, IL6R, UBE2Q1, CHRNB2, LOC107985206, FDPS, DAP3, YY1AP1, GON4L, SYT11,
KHDC4, LAMTOR2, LMNA, TSACC, CCT3, MIR9-1HG, BCAN-AS2, SH2D2A, ARHGEF11, FCRL6, PIGM, LY9, USF1, ENSG00000289121, KLHDC9, DEDD, USP21, AL590714.1, ENSG00000289141, AL831711.1, POGK, MPC2, DCAF6, SFT2D2, BLZF1,
NME7, PIGC, TNFSF4, COP1, ENSG00000236021, TOR3A, CEP350, AL353708.1, QSOX1, ENSG00000230124, LINC01686, SMG7-AS1, SMG7, NCF2, RGL1, AL136987.1, LOC107985241, AL358473.1, TMEM9, NAV1, IPO9, IPO9-AS1, ENSG00000228288, AC098934.4, RABIF,
KLHL12, MYBPH, LINC01353, ENSG00000288925, GOLT1A, PLEKHA6, MDM4, TMCC2, RAB29, AC119673.1, LOC124900428, IKBKE, EIF2D, IL10, CR2, ENSG00000203709, TRAF3IP3, C1orf74, RCOR3, DTL, INTS7, AC092803.1, AC092803.4, LYPLAL1, LYPLAL1-DT,
DUSP10, ENSG00000227925, LOC105372984, TP53BP2, ENSG00000289962, ENSG00000270598, ACBD3, LIN9, PARP1, LOC105373289, MRPL55, ABCB10, DISC1, MAP3K21, LINC01348, ARID4B, GGPS1, TBCE, ERO1B, LGALS8, AL133390.1, ENSG00000289055, ADSS2, HNRNPU, BX323046.1,
ZNF695, ZNF669, ENSG00000290683, NLRP3, ZNF692, ZNF692-DT, WDR37, ADARB2-AS1, PFKFB3, LINC02649, CELF2, CDC123, NUDT5, CAMK1D, PHYH, FAM107B, MINDY3, RSU1, LOC105376435, NSUN6, ARL5B, MIR1915, MLLT10, COMMD3, COMMD3-BMI1,
SPAG6, PIP4K2A, ABI1, AL160291.1, MPP7, LOC105376479, AL359546.1, ZEB1, ZEB1-AS1, ENSG00000226386, CREM, ZNF37A, ENSG00000283930, ZNF33B, LOC105378268, RASGEF1A, ZFAND4, MAPK8, AC068898.1, ZWINT, LOC124902546, CISD1, CDK1, ENSG00000289834, NRBF2,
JMJD1C-AS1, LOC105378333, HERC4, HNRNPH3, PBLD, SUPV3L1, TACR2, SLC29A3, SPOCK2, DNAJC9, DNAJC9-AS1, ZSWIM8, POLR3A, ZMIZ1-AS1, PRXL2A, LDB3, FAS, ACTA2, LIPA, IFIT3, IFIT5, PANK1, IDE, KIF11, PAWRP1,
PDLIM1, SORBS1, ALDH18A1, AL136181.1, TLL2, NDUFB8, ENSG00000255339, ENSG00000288844, AC010789.2, KCNIP2, C10orf95-AS1, SLC68A1, ARL3, SFXN2, ENSG00000166272, BORCS7, ENSG00000270316, AL358790.1, NT5C2, NEURL1, AL121929.3, STN1, ITPRIP, CFAP58, CFAP58-DT,
MXI1, ENSG00000203497, NHLRC2, DCLRE1A, CACUL1, NANOS1, LINC03036, GRK5, RGS10, PLEKHA1, IKZF5, ACADSB, BUB3, C10orf143, PWWP2B, TUBGCP2, ZNF511-PRAP1, BET1L, RIC8A, ENSG00000289568, PGGHG, IFITM2, SIGIRR, DEAF1, CEND1,
SLC25A22, PANO1, POLR2L, LSP1, CD81, RHOG, STIM1, AC090587.2, SMPD1, ARFIP2, TIMM10B, ENSG00000283977, ENSG00000255390, MRPL17, TMEM41B, SBF2, ZBED5, ZBED5-AS1, C11orf58, SERGEF, LDHA, E2F8, QSER1, CD59, ABTB2,
CAT, FJX1, TRIM44, RAG1, TRAF6, ENSG00000280331, LINC02716, PEX16, PHF21A, ENSG00000289990, DGKZ, ATG13, HARBI1, MTCH2, SLC43A3, TIMM10, YPEL4, CLP1, ZFP91, ENSG00000255073, FAM111A-DT, LOC100422399, MS4A1, PRPF19, ENSG00000257052,
TMEM109, TMEM109-DT, ENSG00000256196, VWCE, TKFC, DDB1, CYB561A3, TMEM138, CPSF7, SDHAF2, ENSG00000256591, EEF1G, ENSG00000289562, MTA2, B3GAT3, HNRNPUL2, HNRNPUL2-BSCL2, AP001160.3, NXF1, SLC3A2, PLAAT5, ATL3, RCOR2, NAA40, OTUB1,
FERMT3, DNAJC4, PPP1R14B, PPP1R14B-AS1, MIR7155, EHD1, ATG2A, PPP2R5B, BATF2, SAC3D1, CAPN1, SLC25A45, ENSG00000290057, NEAT1, ENSG00000278144, ENSG00000278050, ENSG00000289259, ENSG00000279243, AP000769.2, LTBP3, EHBP1L1, ENSG00000289339, RELA, RELA-DT, FOSL1,
PACS1, AP006287.2, ENSG00000254762, RAB1B, CNIH2, ENSG00000245156, AP001107.2, B4GAT1, B4GAT1-DT, SLC29A2, ZDHHC24, ACTN3, CCS, CCDC87, PC, POLD4, AP003419.2, RAD9A, PPP1CA, PTPRCAP, ENSG00000231793, UNC93B1, KMT5B, LTO1, DHCR7,
DHCR7-DT, KRTAP5-9, NUMA1, LRRC51, LRTOMT, ARAP1, AP002761.2, P2RY2, LOC124902709, RAB6A, AP002770.1, MRPL48, UCP2, AP003717.4, LIPT2, LIPT2-AS1, RNF169, DGAT2, DGAT2-DT, UVRAG, ENSG00000255507, LINC02757, MYO7A, LINC02728, RAB30,
RAB30-DT, CHORDC1, ENSG00000280367, CEP295, PANX1, FUT4, MSANTD4, SLC35F2, POU2AF1, LOC100132078, TIMM8B, SDHD, ENSG00000255292, REXO2, SIK3, TTC36-AS1, TMEM25, ARCN1, BCL9L, SLC37A4, HYOU1, HMBS, DPAGT1, NLRX1, DRC12,
SORL1, ZNF202, ENSG00000290080, ESAM-AS1, CCDC15, CCDC15-DT, CHEK1, ENSG00000288907, ST3GAL4, PRDM10, PRDM10-DT, NINJ2-AS1, WNT5B, DCP1B, AC005342.1, ENSG00000246627, LOC124902860, AC005865.2, ENSG00000291189, CRACR2A, ENSG00000283138, AKAP3, NDUFA9, ENSG00000255639, KCNA6-AS1,
GAPDH, LPAR5, ZNF384, ENSG00000289303, ENSG00000111671, RPL13P5, AC018653.1, RNU7-60P, CREBL2, ATF7IP, ENSG00000244573, ENSG00000290040, H4C16, LDHB, ENSG00000285854, BCAT1, ENSG00000255921, LINC02909, IRAG2, KRAS, ENSG00000255968, ITPR2, BMAL2, DDX11, DDX11-AS1,
AMN1, AMN1-AS1, ENSG00000255760, KIF21A, ABCD2, LRRK2, LINC01779, YAF2, PPHLN1, PRICKLE1, PUS7L, IRAK4, SLC38A4-AS1, SLC48A1, AC121338.1, TMEM106C, ENSG00000279840, ENSG00000269514, CCNT1, RND1, PRPF40B, FMNL3, ATF1, TMT1A, ENSG00000289695,
POU6F1, DAZAP2, TAMALIN, NR4A1, ENSG00000258120, SOAT2, ITGB7, PRR13, ENSG00000257379, MAP3K12, ENSG00000289854, GTSF1, TESPA1, BLOC1S1, ENSG00000258311, CD63-AS1, PYM1, ERBB3, AC034102.6, MYL6B, COQ10A, SPRYD4, ENSG00000278400, GLI1, LOC124902947,
ARHGAP9, MARS1, DDIT3, LOC128125814, OS9, METTL1, EEF1AKMT3, ENSG00000257921, USP15, MIR6125, MIRLET7IHG, AC048341.2, MIRLET7I, LINC01465, TBC1D30, LEMD3, LOC124902953, DYRK2, CPM, CPSF6, YEATS4, CNOT2, PRANCR, PHLDA1, PHLDA1-AS1,
NAP1L1, ZDHHC17, E2F7, ENSG00000139323, POC1B-GALNT4, ATP2B1, ATP2B1-AS1, SOCS2, SOCS2-AS1, PLXNC1, AC073655.3, VEZT, FGD6, ELK3, CDK17, SLC25A3, ENSG00000258230, GNPTAB, UQCC6, HCFC2, NFYB, ALDH1L2, C12orf75, POLR3B, CRY1,
AC078929.1, MIR4496, KCTD10, UBE3B, TCHP, ANKRD13A, ENSG00000280426, ARPC3, HVCN1, LINC02356, TRAFD1, HECTD4, DRC10, TPCN1, SLC8B1, RNFT2, FBXW8, TESC, ENSG00000258285, RPLP0, PXN-AS1, COX6A1, ENSG00000111780, DYNLL1, SRSF9,
MLEC, CAMKK2, ORAI1, TMEM120B, LINC01089, SETD1B, PSMD9, ENSG00000256950, AC069503.4, BCL7A, DIABLO, CCDC62, AC027290.1, CDK2AP1, RILPL2, ZNF664, ENSG00000274874, UBC, AC122688.2, STX2, PUS1, EP400, AC137590.2, EP400P1, FBRSL1,
ZNF140, MPHOSPH8, GJB2, IL17D, AL161772.1, SACS, MTMR6, RPL21, ENSG00000234772, ENSG00000275294, FLT3, SLC46A3, UBL3, ENSG00000122043, KATNAL1, LINC00426, HMGB1, AL353648.1, USPL1, ALOX5AP, SPART, RFXAP, ENSG00000215483, ENSG00000229473, ELF1,
AKAP11, TPT1, ENSG00000170919, SLC25A30, ENSG00000251015, FNDC3A, AL161421.1, RCBTB1, ENSG00000176124, ENSG00000275559, ENSG00000276089, AL137060.3, INTS6-AS1, CKAP2, CKAP2-DT, ENSG00000237092, TDRD3, COMMD6, SPRY2, DNAJC3, DNAJC3-DT, IPO5, ENSG00000224418, CLYBL, TNFSF13B,
ANKRD10, ARHGEF7, AL353704.1, TUBGCP3, MCF2L, HNRNPC, TRDV2, DAD1, MRPL52, ENSG00000280129, HOMEZ, DHRS4L2, NRL, PSME1, NFATC4, COCH, HEATR5A, HEATR5A-DT, DTD2, ENSG00000203546, NUBPL, ENSG00000257155, SRP54, ENSG00000258704, ENSG00000151327,
NFKBIA, PRPF39, PRPF39-DT, STYX, SOCS4, WDHD1, MAPK1IP1L, NAA30, PSMA3, TOMM20L, ENSG00000258658, JKAMP, L3HYPDH, HIF1A, ENSG00000258777, SNAPC1, AL390816.1, PLEKHG3, ZFYVE26, ZFP36L1, DCAF5, MIR4505, MIDEAS, ABCD4, EIF2B2,
ACYP1, TMED10, AL691403.2, AF111167.1, ENSG00000289340, GPATCH2L, AC016526.4, VASH1, AC007686.3, LINC02288, POMT2, GSTZ1, SNW1, SLIRP-OT1, ENSG00000287663, GPR68, CCDC88C-DT, CPSF2, NDUFB1, GOLGA5, SNHG10, GLRX5, LOC124903372, ENSG00000259084, AK7,
VRK1, CYP46A1, ENSG00000258982, YY1, ENSG00000258404, PPP2R5C, ENSG00000259088, ENSG00000259161, AL118558.3, ENSG00000289482, HSP90AA1, ZNF839, BAG5, COA8, ENSG00000256500, ADSS1, ENSG00000279140, CDCA4, GPR132, BTBD6, ENSG00000279495, IGHV7-81, AVEN, ZNF770, DPH6,
DPH6-DT, RASGRP1, BMF, RAD51, RAD51-AS1, CHAC1, EXD1, CHP1, OIP5-AS1, OIP5, NUSAP1, NDUFAF1, JMJD7-PLA2G4B, JMJD7, AC020659.2, CCNDBP1, LOC124903478, MFAP1, GOLM2, ENSG00000289277, SHF, AC051619.8, GATM, AC025580.3, BLOC1S6,
ENSG00000260170, SHC4, EID1, GALK2, GABPB1-IT1, LYSMD2, TMOD2, MAPK6, AC023906.2, ATOSA, RSL24D1, TCF12, ENSG00000285253, TCF12-DT, POLR2M, AC084781.1, MINDY2-DT, SLTM, ICE2, RORA-AS1, SNX22, TRIP4, AC100830.2, AC100830.3, AC013553.3,
HACD3, DENND4A, DIS3L, DIS3L-AS1, SNAPC5, SMAD3, PIAS1, SEMA7A, ARID3B, ULK3, COX5A, NEIL1, ENSG00000275645, IMP3, AC105020.6, SKIC8, AC090607.5, MORF4L1, CTSH, MTHFS, TLNRD1, IL16, SNHG21, AC105339.6, WHAMM,
ENSG00000176700, ENSG00000291212, ABHD2, AC013565.3, GDPGP1, CIB1, ENSG00000284626, NGRN, ENSG00000275674, LINC01585, BLM, CRTC3-AS1, MAN2A2, RCCD1, ENSG00000258384, SLCO3A1, ENSG00000272888, ENSG00000288872, ENSG00000258754, ENSG00000259475, LYSMD4, ALDH1A3-AS1, PCSK6, PCSK6-AS1, ENSG00000226942,
MPG, MRPL28, PGAP6, RPL23AP5, ENSG00000279441, STUB1, STUB1-DT, Z97653.1, CIAO3, RPUSD1, CHTF18, LMF1, UNKL, HAGH, FAHD1, TBL3, ENSG00000277602, NOXO1, RAB26, MLST8, E4F1, ECI1, MIR3178, LOC101929566, FLYWCH1-AS1,
PAQR4, AC108134.3, SLX4, LINC01569, CDIP1, DNAAF8, ANKS3, USP7, ATF7IP2, NUBP1, ENSG00000289073, CIITA, SOCS1, TXNDC11, ENSG00000241641, AC010333.3, COQ7, COQ7-DT, VPS35L, KNOP1, IQCK, POLR3E, CDR2, CDR2-DT, UBFD1,
EARS2, NDUFAB1, DCTN5, PRKCB, RBBP6, APOBR, TUFM, RABEP2, QPRT, SPN, MAZ, AC009133.2, ALDOA, AC093512.1, CORO1A, ENSG00000260678, ENSG00000288983, RNF40, CFAP119, MIR762HG, BCL7C, MIR762, ENSG00000261487, KAT8, AC135050.5,
ARMC5, MYLK3, LONP2, Metazoa_SRP, LOC105371240, ZNF423, ADCY7, SNX20, ENSG00000288801, ENSG00000279803, CIAPIN1, COQ9, DOK4, ADGRG5, BEAN1-AS1, TK2, CES3, PHAF1, B3GNT9, FBXL8, RIPOR1, CTCF, LOC100505942, ACD, PARD6A,
TSNAXIP1, RANBP10, ENSG00000263126, NFATC3, EXOSC6, AC012184.1, ENSG00000260156, TAT-AS1, PHLPP2, AP1G1, AC009127.1, DHODH, PMFBP1, MLKL, FA2H, AC099508.1, BCAR1, NUDT7, WWOX, CMIP, ENSG00000279681, ENSG00000197943, ENSG00000260018, KLHL36, AC092275.1,
GINS2, ENSG00000279907, SNAI3, RNF166, ENSG00000261226, ENSG00000205018, ENSG00000197912, SPATA2L, FANCA, TCF25, MC1R, DEF8, CENPBD1P, AFG3L1P, METTL16, RAP1GAP2, TRPV3, P2RX1, CYB5D2, SPNS3, CHRNE, CAMTA2, AC004771.3, KIF1C, INCA1
